GO term: oxidative RNA demethylation
Species: Danio rerio
Database: Gene Ontology annotations
Description: The removal of the methyl group from one or more nucleotides within an RNA molecule involving oxidation (i.e. electron loss) of one or more atoms.
Identifier: GO:0035513
Parent terms: is a RNA modification; is a oxidative demethylation
Aspect: biological process
Evidence codes: IMP mutant phenotype

Genes annotated directly (1):
- phyhd1 (phytanoyl-CoA dioxygenase domain containing 1): acts upstream of or within, IMP PMID:41404801
